Organism: Homo sapiens
Source: RegNetwork

Targets (4):
- AURKB (aurora kinase B)
- CA2 (carbonic anhydrase 2)
- CTTN (cortactin)
- NRSN2 (neurensin 2)

Regulator: ANKZF1 (ankyrin repeat and zinc finger peptidyl tRNA hydrolase 1)
